Organism: Homo sapiens
Source: miEAA, NPInter mature

microRNAs (3):
hsa-miR-186-3p, hsa-miR-330-3p, hsa-miR-342-3p

microRNA set: MLTK
